Disease: paroxysmal nocturnal hemoglobinuria
Species: Xenopus tropicalis
Database: Alliance of Genome Resources disease annotations
Description: An acquired hemolytic anemia that is characterized by abdominal pain, hematuria, esophageal dysmotility and thrombosis, has material basis in defect in the cell membrane glycosyl phosphatidylinositols that protect red blood cells from the innate complement immune system.
Identifier: DOID:0060284
Synonyms: cold paroxysmal hemoglobinuria; Marchiafava Micheli Syndrome; paroxysmal hemoglobinuria
Parent terms: is a myelodysplastic syndrome; is a hemoglobinuria
Evidence codes: IEA electronic annotation

Associated genes (14):
- c3 (complement C3): implicated via orthology, IEA based on C3 (Hsa)
- c5 (complement C5): implicated via orthology, IEA based on C5 (Hsa)
- cxcr4 (C-X-C motif chemokine receptor 4): marker via orthology, IEA based on CXCR4 (Hsa)
- LOC100491968 (complement C3): implicated via orthology, IEA based on C3 (Hsa)
- LOC100492134 (complement C3): implicated via orthology, IEA based on C3 (Hsa)
- LOC100492966 (A.superbus venom factor 1): implicated via orthology, IEA based on C3 (Hsa)
- LOC100497762 (complement C3): implicated via orthology, IEA based on C3 (Hsa)
- LOC100497914 (complement C3): implicated via orthology, IEA based on C3 (Hsa)
- LOC101734099 (complement C3): implicated via orthology, IEA based on C3 (Hsa)
- LOC108646250 (complement C3): implicated via orthology, IEA based on C3 (Hsa)
- mhc2-daa (major histocompatibility complex, class II, DA alpha): implicated via orthology, IEA based on HLA-DQA1 (Hsa)
- mhc2-dab (major histocompatibility complex, class II, DA beta): implicated via orthology, IEA based on HLA-DQB1 (Hsa)
- piga (phosphatidylinositol glycan anchor biosynthesis class A): implicated via orthology, IEA based on PIGA (Hsa), SPT14 (Sce)
- pigt (phosphatidylinositol glycan anchor biosynthesis class T): implicated via orthology, IEA based on PIGT (Hsa)
